GO term: platelet aggregation
Species: Xenopus tropicalis
Database: Gene Ontology annotations
Description: The adhesion of one platelet to one or more other platelets via adhesion molecules.
Identifier: GO:0070527
Synonyms: blood platelet aggregation
Parent terms: is a homotypic cell-cell adhesion; part of platelet activation
Aspect: biological process
Evidence codes: IBA biological aspect of ancestor

Genes annotated directly: involved in, IBA (7):
fermt3, fga, fgb, fgg, fgl1a, fgl1b, itgb3
